synaptic vesicle endosomal processing
Mus musculus, Gene Ontology annotations

The process in which synaptic vesicles fuse to the presynaptic endosome followed by sorting of synaptic vesicle components and budding of new synaptic vesicles.

Identifier: GO:0099532
Synonyms: synaptic vesicle processing via endosome
Parent terms: is a endosomal transport
Child terms with annotated genes: synaptic vesicle to endosome fusion (5); synaptic vesicle recycling via endosome (11)
Aspect: biological process
Evidence codes: IEA electronic annotation; ISO sequence orthology

Genes annotated directly (2):
- Ctsd (cathepsin D): involved in, ISO
- Rab11a (RAB11A, member RAS oncogene family): involved in, ISO; IEA

Further genes annotated to more specific terms (16):
- Itsn2 (intersectin 2)
- Rab7 (RAB7, member RAS oncogene family)
- Vti1a (vesicle transport through interaction with t-SNAREs 1A)
- Ap3d1 (adaptor-related protein complex 3, delta 1 subunit)
- Stx7 (syntaxin 7)
- Itsn1 (intersectin 1 (SH3 domain protein 1A))
- Ap1s2 (adaptor-related protein complex 1, sigma 2 subunit)
- Vamp4 (vesicle-associated membrane protein 4)
- Bloc1s6 (biogenesis of lysosomal organelles complex-1, subunit 6, pallidin)
- Myo5b (myosin VB)
- Btbd8 (BTB domain containing 8)
- Stx12 (syntaxin 12)
- Stx6 (syntaxin 6)
- Bcl2l1 (BCL2-like 1)
- Ap1g1 (adaptor protein complex AP-1, gamma 1 subunit)
- Dnm1l (dynamin 1-like)
